Disease: hemochromatosis type 2A
Species: Danio rerio
Database: Alliance of Genome Resources disease annotations
Description: A hemochromatosis type 2 that has material basis in homozygous or compound heterozygous mutation in the HJV gene on chromosome 1q21.
Identifier: DOID:0111027
Synonyms: HFE2A; HJV-related condition
Parent terms: is a hemochromatosis type 2
Evidence codes: IEA electronic annotation

Associated genes (1):
- hjv (hemojuvelin BMP co-receptor): implicated via orthology, IEA based on HJV (Hsa), Hjv (Mmu)
